Relations of Homo sapiens RANGRF in MSigDB transcription factor motif sets, through Pathway Commons

RANGRF has its expression controlled by FOXO4; NF1; OR5I1; SP1; TCF3.